Compounds and their targets, DrugCentral
Organism: Candida albicans (strain SC5314 / ATCC MYA-2876)

acetazolamide: Carbonic anhydrase (NCE103; pKi 7.4; enzyme)
brinzolamide: Carbonic anhydrase (NCE103; pKi 8.52; enzyme)
butenafine: Squalene monooxygenase (ERG1; pIC50 7.347; enzyme)
butoconazole: Lanosterol 14-alpha demethylase (ERG11; inhibitor; mechanism of action; enzyme)
cefsulodin: tRNA 2'-phosphotransferase (TPT1; pIC50 5.77; unclassified)
celecoxib: Carbonic anhydrase (NCE103; pKi 7.68; enzyme)
clotrimazole: Lanosterol 14-alpha demethylase (ERG11; inhibitor; mechanism of action; enzyme)
dichlorphenamide: Carbonic anhydrase (NCE103; pKi 7.42; enzyme)
dorzolamide: Carbonic anhydrase (NCE103; pKi 8.05; enzyme)
econazole: Lanosterol 14-alpha demethylase (ERG11; inhibitor; mechanism of action; enzyme)
ethoxzolamide: Carbonic anhydrase (NCE103; pKi 8.1; enzyme)
fluconazole: Lanosterol 14-alpha demethylase (ERG11; inhibitor; mechanism of action; pIC50 6.699; enzyme)
flucytosine: Thymidylate synthase (TMP1; inhibitor; mechanism of action; enzyme)
fosfluconazole: Lanosterol 14-alpha demethylase (ERG11; enzyme)
itraconazole: Lanosterol 14-alpha demethylase (ERG11; inhibitor; mechanism of action; pMIC 9.246; enzyme)
ketoconazole: Lanosterol 14-alpha demethylase (ERG11; inhibitor; mechanism of action; pIC50 7; enzyme)
luliconazole: Lanosterol 14-alpha demethylase (ERG11; inhibitor; mechanism of action; enzyme)
mafenide: Carbonic anhydrase (NCE103; pKi 6.77; enzyme)
methazolamide: Carbonic anhydrase (NCE103; pKi 7.85; enzyme)
micafungin: Beta-1,3-glucan synthase (GSC1; unclassified)
miconazole: Lanosterol 14-alpha demethylase (ERG11; inhibitor; mechanism of action; enzyme)
oxiconazole: Lanosterol 14-alpha demethylase (ERG11; inhibitor; mechanism of action; enzyme)
phenol: Carbonic anhydrase (NCE103; pKi 4.76; enzyme)
posaconazole: Lanosterol 14-alpha demethylase (ERG11; inhibitor; mechanism of action; pMIC 9.398; enzyme)
sertaconazole: Lanosterol 14-alpha demethylase (ERG11; inhibitor; mechanism of action; enzyme)
sodium acetate: Carbonic anhydrase (NCE103; pKi 4.44; enzyme)
sodium benzoate: Carbonic anhydrase (NCE103; pKi 4.61; enzyme)
sodium citrate: Carbonic anhydrase (NCE103; pKi 4.41; enzyme)
sodium propionate: Carbonic anhydrase (NCE103; pKi 4.29; enzyme)
sulconazole: Lanosterol 14-alpha demethylase (ERG11; inhibitor; mechanism of action; enzyme)
sulfanilamide: Carbonic anhydrase (NCE103; pKi 6.62; enzyme)
sulpiride: Carbonic anhydrase (NCE103; pKi 7.4; enzyme)
sultiame: Carbonic anhydrase (NCE103; pKi 8.05; enzyme)
terconazole: Lanosterol 14-alpha demethylase (ERG11; inhibitor; mechanism of action; enzyme)
tioconazole: Lanosterol 14-alpha demethylase (ERG11; inhibitor; mechanism of action; enzyme)
topiramate: Carbonic anhydrase (NCE103; pKi 8; enzyme)
trisodium citrate dihydrate: Carbonic anhydrase (NCE103; pKi 4.41; enzyme)
valdecoxib: Carbonic anhydrase (NCE103; pKi 7.37; enzyme)
voriconazole: Lanosterol 14-alpha demethylase (ERG11; inhibitor; mechanism of action; pMIC 8.73; enzyme)
zonisamide: Carbonic anhydrase (NCE103; pKi 7.46; enzyme)
